# COMPOUND 27 [PMID: 35834807]

Organism: Homo sapiens
Source: DGIdb

Targets (4):
- PIK3CA (phosphatidylinositol-4,5-bisphosphate 3-kinase catalytic subunit alpha): inhibitor; GuideToPharmacology
- PIK3CB (phosphatidylinositol-4,5-bisphosphate 3-kinase catalytic subunit beta): inhibitor; GuideToPharmacology
- PIK3CD (phosphatidylinositol-4,5-bisphosphate 3-kinase catalytic subunit delta): inhibitor; GuideToPharmacology
- PIK3CG (phosphatidylinositol-4,5-bisphosphate 3-kinase catalytic subunit gamma): inhibitor; GuideToPharmacology
